Organism: Homo sapiens
Source: Harmonizome dataset Rummagene Transcription Factor Associations 2026
Set type: transcription factor
Association: gene-transcription factor associations from automated text-mining of biomedical literature
Measurement: association by text-mining

Genes (21):
NCR3, ZNF205, NADK, EDNRA, NHLH2, APBB3, ANKRD42, FCGR2A, SMARCA1, GLI4, CEP170, GABBR1, BRPF1, ZNF703, TRAPPC9, CD226, LMO4, ANKRD40, C5orf52, LDHA, AFP

Gene set: PMC7616986-EMS181817-supplement-Supplemenatry_tables.pdf-273-ZBTB39_ZBTB39
Study: PMC7616986
